# phosphatidylinositol 3-kinase regulator activity

Organism: Schizosaccharomyces pombe
Source: Gene Ontology annotations
Aspect: molecular function
Evidence codes: IBA biological aspect of ancestor

Modulates the activity of a phosphatidylinositol 3-kinase (PI3K). Regulatory subunits can link a PI3K catalytic subunit to upstream signaling events and help position the catalytic subunits close to their lipid substrates.

Genes annotated directly (1):
- atg14 (protein Atg14): enables, IBA

Identifier: GO:0035014
Synonyms: phosphoinositide 3-kinase regulator activity; PI3K regulator activity
Parent terms: is a kinase regulator activity
